Disease: pancreatic ductal carcinoma
Species: Xenopus laevis
Database: Alliance of Genome Resources disease annotations
Description: A pancreatic carcinoma located in the pancreatic duct.
Identifier: DOID:3587
Synonyms: ductal carcinoma of the pancreas; duct cell carcinoma of the pancreas; malignant neoplasm of duct of Wirsung; Pancreas Duct-Cell Carcinoma; Pancreas Duct-Cell Carcinomas; pancreatic ductal carcinomas
Parent terms: is a pancreatic carcinoma; is a Ductal Carcinoma
Child terms with annotated genes: pancreatic ductal adenocarcinoma (42)
Evidence codes: IEA electronic annotation

Associated genes (104):
- ace.L (angiotensin I converting enzyme L homeolog): marker via orthology, IEA based on ACE (Hsa)
- ace2.L (angiotensin converting enzyme 2 L homeolog): marker via orthology, IEA based on ACE2 (Hsa)
- ace2.S (angiotensin converting enzyme 2 S homeolog): marker via orthology, IEA based on ACE2 (Hsa)
- adam9.L (ADAM metallopeptidase domain 9 L homeolog): marker via orthology, IEA based on ADAM9 (Hsa)
- adam9.S (ADAM metallopeptidase domain 9 S homeolog): marker via orthology, IEA based on ADAM9 (Hsa)
- agr2.L (anterior gradient 2, protein disulphide isomerase family member L homeolog): marker via orthology, IEA based on AGR2 (Hsa)
- agr2.S (anterior gradient 2, protein disulphide isomerase family member S homeolog): marker via orthology, IEA based on AGR2 (Hsa)
- alb.L (albumin L homeolog): marker via orthology, IEA based on ALB (Hsa)
- alb.S (albumin S homeolog): marker via orthology, IEA based on ALB (Hsa)
- anxa2.L (annexin A2 L homeolog): marker via orthology, IEA based on ANXA2 (Hsa)
- anxa2.S (annexin A2 S homeolog): marker via orthology, IEA based on ANXA2 (Hsa)
- anxa5.L (annexin A5 L homeolog): marker via orthology, IEA based on ANXA5 (Hsa)
- anxa5.S (annexin A5 S homeolog): marker via orthology, IEA based on ANXA5 (Hsa)
- apoc1.L (apolipoprotein C-I L homeolog): marker via orthology, IEA based on APOC1 (Hsa)
- bmi1.L (BMI1 proto-oncogene, polycomb ring finger L homeolog): marker via orthology, IEA based on BMI1 (Hsa)
- bmi1.S (BMI1 proto-oncogene, polycomb ring finger S homeolog): marker via orthology, IEA based on BMI1 (Hsa)
- calr.L (calreticulin homeolog L): marker via orthology, IEA based on CALR (Hsa)
- calr.S (calreticulin homeolog S): marker via orthology, IEA based on CALR (Hsa)
- cbx7.L (chromobox 7 L homeolog): marker via orthology, IEA based on CBX7 (Hsa)
- cbx7.S (chromobox 7 S homeolog): marker via orthology, IEA based on CBX7 (Hsa)
- cckar.L (1.L): marker via orthology, IEA based on CCKAR (Hsa)
- cckar.S (cholecystokinin A receptor S homeolog): marker via orthology, IEA based on CCKAR (Hsa)
- cckbr.L (CCKBR cholecystokinin B receptor L homeolog): marker via orthology, IEA based on CCKBR (Hsa)
- cckbr.S (CCKBR cholecystokinin B receptor S homeolog): marker via orthology, IEA based on CCKBR (Hsa)
- ccnd1.L (cyclin D1 L homeolog): marker via orthology, IEA based on CCND1 (Hsa)
- ccnd1.S (cyclin D1 S homeolog): marker via orthology, IEA based on CCND1 (Hsa)
- cd40.L (CD40 molecule, TNF receptor superfamily member 5 L homeolog): implicated via orthology, IEA based on CD40 (Hsa)
- cd40.S (CD40 molecule, TNF receptor superfamily member 5 S homeolog): implicated via orthology, IEA based on CD40 (Hsa)
- cdk6.L (cyclin-dependent kinase 6 L homeolog): implicated via orthology, IEA based on CDK6 (Hsa)
- cdk6.S (cyclin-dependent kinase 6 S homeolog): implicated via orthology, IEA based on CDK6 (Hsa)
- cdkn1a.L (cyclin-dependent kinase inhibitor 1A L homeolog): marker via orthology, IEA based on CDKN1A (Hsa)
- cdkn1a.S (cyclin-dependent kinase inhibitor 1A S homeolog): marker via orthology, IEA based on CDKN1A (Hsa)
- cldn4.L (claudin 4 L homeolog): marker via orthology, IEA based on CLDN4 (Hsa)
- cldn4.S (claudin 4 S homeolog): marker via orthology, IEA based on CLDN4 (Hsa)
- dnmt1.L (DNA methyltransferase 1 L homeolog): marker via orthology, IEA based on DNMT1 (Hsa)
- dnmt1.S (DNA methyltransferase 1 S homeolog): marker via orthology, IEA based on DNMT1 (Hsa)
- egf.L (epidermal growth factor L homeolog): marker via orthology, IEA based on EGF (Hsa)
- faslg.L (Fas ligand L homeolog): marker via orthology, IEA based on FASLG (Hsa)
- faslg.S (Fas ligand S homeolog): marker via orthology, IEA based on FASLG (Hsa)
- fgf2.L (fibroblast growth factor 2 L homeolog): marker via orthology, IEA based on FGF2 (Hsa)
- fgf2.S (fibroblast growth factor 2 S homeolog): marker via orthology, IEA based on FGF2 (Hsa)
- fscn1.L (fascin actin-bundling protein 1 L homeolog): marker via orthology, IEA based on FSCN1 (Hsa)
- fscn1.S (fascin actin-bundling protein 1 S homeolog): marker via orthology, IEA based on FSCN1 (Hsa)
- gstp1.L (glutathione S-transferase pi 1 L homeolog): implicated via orthology, IEA based on GSTP1 (Hsa) | marker via orthology, IEA based on GSTP1 (Hsa)
- hdac1.L (histone deacetylase 1 L homeolog): marker via orthology, IEA based on HDAC1 (Hsa)
- hdac1.S (histone deacetylase 1 S homeolog): marker via orthology, IEA based on HDAC1 (Hsa)
- heatr1.S (HEAT repeat containing 1 S homeolog): implicated via orthology, IEA based on HEATR1 (Hsa)
- igf1r.L (insulin like growth factor 1 receptor L homeolog): marker via orthology, IEA based on IGF1R (Hsa)
- igf1r.S (insulin like growth factor 1 receptor S homeolog): marker via orthology, IEA based on IGF1R (Hsa)
- il4r.L (interleukin 4 receptor L homeolog): marker via orthology, IEA based on IL4R (Hsa)
- il4r.S (interleukin 4 receptor S homeolog): marker via orthology, IEA based on IL4R (Hsa)
- ins.L (insulin L homeolog): marker via orthology, IEA based on INS (Hsa)
- ins.S (insulin S homeolog): marker via orthology, IEA based on INS (Hsa)
- kdm2b.L (lysine (K)-specific demethylase 2B L homeolog): marker via orthology, IEA based on KDM2B (Hsa)
- kdm2b.S (lysine (K)-specific demethylase 2B S homeolog): marker via orthology, IEA based on KDM2B (Hsa)
- l1cam.S (L1 cell adhesion molecule S homeolog): marker via orthology, IEA based on L1CAM (Hsa)
- mcm7.L (minichromosome maintenance complex component 7 L homeolog): marker via orthology, IEA based on MCM7 (Hsa)
- mcm7.S (minichromosome maintenance complex component 7 S homeolog): marker via orthology, IEA based on MCM7 (Hsa)
- mdm2.L (MDM2 proto-oncogene L homeolog): implicated via orthology, IEA based on MDM2 (Hsa) | marker via orthology, IEA based on MDM2 (Hsa)
- mdm2.S (MDM2 proto-oncogene S homeolog): marker via orthology, IEA based on MDM2 (Hsa) | implicated via orthology, IEA based on MDM2 (Hsa)
- men1.L (menin 1 L homeolog): marker via orthology, IEA based on MEN1 (Hsa)
- met.L (MET proto-oncogene, receptor tyrosine kinase L homeolog): marker via orthology, IEA based on MET (Hsa)
- met.S (MET proto-oncogene, receptor tyrosine kinase S homeolog): marker via orthology, IEA based on MET (Hsa)
- mgmt.L (O-6-methylguanine-DNA methyltransferase L homeolog): marker via orthology, IEA based on MGMT (Hsa) | implicated via orthology, IEA based on MGMT (Hsa)
- mgmt.S (O-6-methylguanine-DNA methyltransferase S homeolog): implicated via orthology, IEA based on MGMT (Hsa) | marker via orthology, IEA based on MGMT (Hsa)
- mmp2.S (matrix metallopeptidase 2 S homeolog): marker via orthology, IEA based on MMP2 (Hsa)
- mmp9.2.L (matrix metallopeptidase 9 gene 2 L homeolog): marker via orthology, IEA based on MMP9 (Hsa)
- mmp9.2.S (matrix metallopeptidase 9 gene 2 S homeolog): marker via orthology, IEA based on MMP9 (Hsa)
- mmp9.S (matrix metallopeptidase 9 gene 1 S homeolog): marker via orthology, IEA based on MMP9 (Hsa)
- muc4.L (mucin 4, cell surface associated L homeolog): marker via orthology, IEA based on MUC4 (Hsa)
- muc4.S (mucin 4, cell surface associated S homeolog): marker via orthology, IEA based on MUC4 (Hsa)
- muc5ac.L (mucin 5AC, oligomeric mucus/gel-forming L homeolog): marker via orthology, IEA based on MUC5AC (Hsa)
- muc5ac.S (mucin 5AC, oligomeric mucus/gel-forming S homeolog): marker via orthology, IEA based on MUC5AC (Hsa)
- ntrk3.L (neurotrophic receptor tyrosine kinase 3 L homeolog): marker via orthology, IEA based on NTRK3 (Hsa)
- ntrk3.S (neurotrophic receptor tyrosine kinase 3 S homeolog): marker via orthology, IEA based on NTRK3 (Hsa)
- palld.L (palladin, cytoskeletal associated protein L homeolog): marker via orthology, IEA based on PALLD (Hsa)
- palld.S (palladin, cytoskeletal associated protein S homeolog): marker via orthology, IEA based on PALLD (Hsa)
- pax6.L (paired box 6 L homeolog): marker via orthology, IEA based on PAX6 (Hsa)
- pax6.S (paired box 6 S homeolog): marker via orthology, IEA based on PAX6 (Hsa)
- pms1.S (PMS1 homolog 1, mismatch repair system component S homeolog): implicated via orthology, IEA based on PMS1 (Hsa)
- rnf2.L (ring finger protein 2 L homeolog): marker via orthology, IEA based on RNF2 (Hsa)
- rnf2.S (ring finger protein 2 S homeolog): marker via orthology, IEA based on RNF2 (Hsa)
- rxra.L (retinoid X receptor alpha L homeolog): marker via orthology, IEA based on RXRA (Hsa)
- rxra.S (retinoid X receptor alpha S homeolog): marker via orthology, IEA based on RXRA (Hsa)
- serpina1.L (serpin peptidase inhibitor, clade A (alpha-1 antiproteinase, antitrypsin), member 1 L homeolog): marker via orthology, IEA based on SERPINA1 (Hsa)
- serpina1.S (serpin peptidase inhibitor, clade A (alpha-1 antiproteinase, antitrypsin), member 1 S homeolog): marker via orthology, IEA based on SERPINA1 (Hsa)
- smad10.L (SMAD family member 10 L homeolog): marker via orthology, IEA based on SMAD4 (Hsa)
- smad10.S (SMAD family member 10 S homeolog): marker via orthology, IEA based on SMAD4 (Hsa)
- smad4.L (SMAD family member 4 L homeolog): marker via orthology, IEA based on SMAD4 (Hsa)
- smad4.S (SMAD family member 4 S homeolog): marker via orthology, IEA based on SMAD4 (Hsa)
- smo.L (smoothened, frizzled class receptor L homeolog): implicated via orthology, IEA based on SMO (Hsa)
- smo.S (smoothened, frizzled class receptor S homeolog): implicated via orthology, IEA based on SMO (Hsa)
- tgfb1.L (transforming growth factor beta 1 L homeolog): marker via orthology, IEA based on TGFB1 (Hsa)
- tgfb1.S (transforming growth factor beta 1 S homeolog): marker via orthology, IEA based on TGFB1 (Hsa)
- tgfbr2.L (transforming growth factor beta receptor 2 L homeolog): marker via orthology, IEA based on TGFBR2 (Hsa)
- tgfbr2.S (transforming growth factor beta receptor 2 S homeolog): marker via orthology, IEA based on TGFBR2 (Hsa)
- thbs1.L (thrombospondin 1 L homeolog): implicated via orthology, IEA based on THBS1 (Hsa) | marker via orthology, IEA based on THBS1 (Hsa)
- thbs1.S (thrombospondin 1 S homeolog): marker via orthology, IEA based on THBS1 (Hsa) | implicated via orthology, IEA based on THBS1 (Hsa)
- tmprss3.L (transmembrane serine protease 3 L homeolog): marker via orthology, IEA based on TMPRSS3 (Hsa)
- tsc2.L (TSC complex subunit 2 L homeolog): marker via orthology, IEA based on TSC2 (Hsa)
- tsc2.S (TSC complex subunit 2 S homeolog): marker via orthology, IEA based on TSC2 (Hsa)
- tymp.L (thymidine phosphorylase L homeolog): marker via orthology, IEA based on TYMP (Hsa)
- vhl.L (von Hippel-Lindau tumor suppressor L homeolog): implicated via orthology, IEA based on VHL (Hsa)
- vhl.S (von Hippel-Lindau tumor suppressor S homeolog): implicated via orthology, IEA based on VHL (Hsa)

Further genes annotated to more specific terms (34):
pik3cg.S, fubp1.S, akr7a2.L, e2f1.S, pld1.L, vegfd.L, foxm1p.L, pld1.S, ptprb.L, smad2.L, cd59.L, tgfbr1.L, ptprb.S, ptprm.S, ptprm.L, vnn2.L, got1.S, smad2.S, e2f1.L, pik3cg.L, rala.L, foxm1.S, hspa8.L, glipr2.L, rac1.L,
tgfb2.S, glipr2.S, pik3r2.S, tgfbr1.S, cdk4.S, pik3r2.L, akr7a2.S, fubp1.L, tgfb2.L
